Compound: EHNA
Species: Homo sapiens
Database: DGIdb

Targets (5):
- ADA (adenosine deaminase): inhibitor; GuideToPharmacology
- ALOX15 (arachidonate 15-lipoxygenase): DTC
- CYP3A4 (cytochrome P450 family 3 subfamily A member 4): DTC
- KDM4E (lysine demethylase 4E): DTC
- PDE2A (phosphodiesterase 2A): inhibitor; GuideToPharmacology
